Relations of Homo sapiens XRCC2 in curated interaction databases, through Pathway Commons

XRCC2 interacts with ARL4C (IntAct/BioGRID) [PMID 28514442, 33961781]; ATR (DIP) [PMID 24005329]; BLM (IntAct/BioGRID/HPRD) [PMID 12975363]; DKKL1 (IntAct/BioGRID) [PMID 28514442]; DLGAP4 (BioGRID) [PMID 33961781]; ELOA2 (BioGRID) [PMID 33961781]; FANCD2 (DIP) [PMID 24005329]; FANCI (DIP) [PMID 24005329]; FPR1 (BioGRID) [PMID 33961781]; HELQ (IntAct/DIP/BioGRID) [PMID 24005329]; HNRNPL (BioGRID) [PMID 28611215]; LINC02875 (BioGRID) [PMID 33961781]; MBD4 (BioGRID) [PMID 31476572]; MEOX2 (IntAct/BioGRID) [PMID 25416956]; MRPL50 (IntAct/BioGRID) [PMID 26496610]; NDUFA4 (BioGRID) [PMID 33961781]; NDUFAF5 (IntAct/BioGRID) [PMID 26186194, 28514442, 33961781]; NKIRAS1 (IntAct/BioGRID) [PMID 21988832]; RAD51 (BioGRID/HPRD) [PMID 15065660, 15123651, 16395335, 19327148, 20189471]; RAD51B (IntAct/DIP/BioGRID/HPRD) [PMID 11744692, 11751635, 11842113, 16395335, 24005329, 26186194 and 2 more]; RAD51C (IntAct/DIP/BioGRID/HPRD) [PMID 11744692, 11751635, 11842112, 11842113, 16395335, 24005329 and 4 more]; RAD51D (IntAct/DIP/BioGRID/HPRD) [PMID 10749867, 10871607, 11751635, 11834724, 11842113, 12975363 and 17 more]; RPA1 (DIP) [PMID 24005329]; SORT1 (IntAct/BioGRID) [PMID 26496610]; SPTA1 (BioGRID) [PMID 16889989].
XRCC2 interacts with WFDC1 (IntAct/BioGRID) [PMID 21988832].
XRCC2 is in a complex with BLM (CORUM) [PMID 12975363]; RAD51 (CORUM) [PMID 15123651]; RAD51B (IntAct/CORUM) [PMID 11744692, 11751635, 11842113, 14681455, 15141025, 23149936 and 2 more]; RAD51C (IntAct/CORUM) [PMID 11744692, 11751635, 11842113, 14681455, 15141025, 23149936 and 2 more]; RAD51D (IntAct/CORUM) [PMID 10871607, 11744692, 11751635, 11842113, 12975363, 14681455 and 4 more]; XRCC3 (CORUM) [PMID 11744692].